microRNA set: TUBGCP4
Species: Homo sapiens
Database: miEAA, miRTarBase mature

microRNAs (11):
- hsa-miR-1252-3p
- hsa-miR-2117
- hsa-miR-25-3p
- hsa-miR-26b-5p
- hsa-miR-3065-5p
- hsa-miR-3646
- hsa-miR-4273
- hsa-miR-484
- hsa-miR-7-1-3p
- hsa-miR-7-2-3p
- hsa-miR-7156-5p
